Transcription factor: Kdm4c (lysine (K)-specific demethylase 4C) (part 4 of 4)
Species: Mus musculus
Database: TFLink, small- and large-scale evidence

Targets, continued:
Acin1, Hoxa1, Ap4e1, Slc6a6, Ddx41, Tnrc18, Otop1, Ptgs2, Dnah6, Radx, Thap7, Sult2a4, Spin1, Hsbp1, Ranbp6, Ephb3, Phf10, Zbtb22, Lmna, Zfp41, Ranbp2, Tmem178b, Ephb1, Atp23, Trhde,
Hspa1a, Cyld, Elovl7, Rnaseh2a, 1700020N01Rik, Spc24, Fbxl3, Fam13b, Tubd1, Nat2, Steap2, Nkx6-2, Kif17, Slc22a23, Esf1, Ifi27, Zmynd10, Plat, Rab3il1, Dhx40, Cnpy3, Pitx1, S1pr1, Spsb2, Zfat,
Haus3, Gm28051, Zfp605, Grm2, Scmh1, Gdf10, Zfp263, Prrt4, Dclre1a, Syn2, Coprs, Rhcg, Tfec, Sppl2a, Atp6v1d, Gpc5, Galnt18, Itgb3, Ccdc122, Stac, Fndc10, Pecam1, Nudcd1, Galnt7, Atg9a,
Rfx7, Smc1b, Ebpl, Stam, Kdr, Nsd3, Fastkd5, Evc2, Rln1, Exosc7, Atp5mk, Fam98a, Ift70a1, Vps72, Gclm, Asb13, Tmem214, Dnajb2, Esrrb, Tkfc, Atp5me, Pknox2, Baiap3, Tfg, Tcirg1,
Dcbld1, Tsnaxip1, Cryzl2, Crim1, Ngdn, Gne, Ifit2, Gosr1, Plin5, Gfm2, Prrt1b, Dtx3l, Tomm5, Dixdc1, St3gal2, Parp3, Bahd1, Map1lc3a, Polq, Man2a2, Dab2ip, Sod1, Fnbp1l, Galnt4, Zic4,
Vhl, Hace1, Aars1, Tra2a, Trim2, Spn, Ccr1, Tshr, Amdhd1, Rpf1, Mllt3, Timm10b, Rad23b, Slc44a5, Irag1, Hcls1, Nupr1, Slc52a2, Fgfrl1, Sema6d, Asb16, Limk2, Bcl2l13, Ppp1r9a, Ssr2,
Sfpq, Hecw2, Mfap1a, Pfdn4, Phkb, Cish, Map4, Bfsp1, Skap1, Dux, Scrn3, Dok7, Mpzl1, Slc9a1, Ireb2, Lrrc51, Pim3, Vash2, Tox, Mark4, Rwdd3, Sdhaf3, Mynn, Myh11, Fbxl15,
Srrm4, Shfl, Mrpl21, S1pr5, Edc3, Hus1, Midn, Brd10, Trmt5, Lrrc40, Tekt5, Pgm1, Gm10840, Thop1, Fibp, Pkig, Pagr1b, Rbm14, Armc2, Ccdc85a, Bclaf1, Ikzf2, Jazf1, Htr1b, Cd82,
Ubxn11, Nebl, Gpr135, Galns, Gabrb3, Emd, Ccnj, Trbj2-5, Antkmt, Tex19.1, Vmn1r4, G430095P16Rik, Nsun4, Kyat3, Mutyh, Mpo, Trp53inp2, Scaf11, Stk39, Nxpe3, Cemip2, Usf3, Scp2, Esrp1, Col1a1,
Itprip, Sqor, Tm9sf4, Cabp1, Riok1, Zdhhc23, Pth1r, Zfp984, Zfp956, Ctu2, B4galt5, Fbxo10, Riok2, Asf1b, Dennd6b, Phldb2, Rps5, Ccar2, Txnrd3, Oxsr1, Fcgbp, Ralgps2, Ruvbl1, Rnf20, Ddi2,
Ergic2, Mfsd6l, Hook2, Inpp1, Strn, Nptxr, Gpd2, Palm, Kcng3, Dhrs1, Ube2k, Tc2n, Gabpa, Prmt8, Pik3c3, Adgrl1, Ephb2, Lrrc47, Csnk2a2, Mgrn1, Cnot1, Lrrc9, Ptcd2, Pcmtd2, Ormdl3,
Mdfic, Tmem203, Pag1, Ddx1, Hdlbp, Pttg1ip, Ppat, Cplane2, Aagab, Lmbrd2, Saxo6, Aste1, Dock6, Dhx38, Cenpu, Slc25a23, Pmaip1, Opa3, Tert, Eif2ak4, Kif19a, Ing1, Dusp3, Nde1, Itfg2,
Pkd1, Mblac1, Plcd3, Sema6b, Ptgr3, Lysmd1, Eif2a, Anapc5, Vps37b, Scn1b, Unc5c, Spry4, Dedd, Paqr8, Sh3glb2, AA474408, Abca13, Acvr1b, Usp40, Mcemp1, Kpna7, Snrpa1, Ptpa, Sez6l2, Ubl5,
Tdp1, Zranb2, Mettl8, Gm21985, Gpatch11, Tbc1d31, Riok3, Exosc5, Alg1, Lama2, Syt15, Pstpip2, Cfap410, Astn1, Mkrn1, Cyb5r1, Tial1, Rnf25, Zbtb34, Hmgcs2, Fam133b, Pgap6, Edrf1, Gm9817, Tnrc6b,
Ttyh1, Cfap91, Edaradd, Mettl27, Dsn1, Glipr1l1, Elobl, Cisd3, Acss1, Rps27l, Acp5, Gm20662, Kdm5a, Cdc42se2, L3hypdh, Xylt1, Srm, Zfp629, Poglut1, Vwa2, Endod1, Syndig1l, Dtx4, Gga1, Ndufa7,
Sct, Ndufs2, Cpm, Aim2, Psmb9, Gpr137c, Ttc21b, Ddx56, Selenok, Cimip4, Mxd4, Rnf19b, Ecpas, Coa5, Get1, Moap1, Pik3cg, Rexo2, Guk1, Kctd2, Zbtb39, Myadm, Kif22, Ttf2, Bcl2l14,
Ptprn, Dnai2, Rnf31, Ptp4a1, H2bc9, Smim10l2a, Lsm3, Slc4a8, Slc17a5, Rce1, Capza1, Cystm1, Elf5, Cdkl1, Cnpy4, Tmem260, Snrpd3, Bend3, Miip, Begain, Dnajb9, Prss32, 4930524J08Rik, Brap, Acsf3,
Syne3, Fut4, Kcnj3, Plxnb1, Dynlt1, Wdr82, Helz2, Svbp, Ndufa5, Pate11, Tbc1d5, Letmd1, Dnah7b, Fbxw17, Cdk9, Antxr2, Slc35e1, Kpna4, Mmp24, Dpagt1, Hnf1a, Fam20c, Itgb1, Hmgb1, Mapk9,
Frmd6, Septin3, Med8, Ripor3, Gmeb2, Akap10, Sema4g, Fam135a, Vcf1, Tmem39a, Ppp5c, Zfp367, Kif11, Cacna1b, Sec23b, Trpm8, Nhej1, Igbp1, Amot, Cacybp, Ttc34, Fbxl21, Tm6sf1, P3h4, Cd38,
Yipf1, Lypd4, Apba3, Gm10719, Myc, Idua, Ak8, Zfp687, Adgrg6, Usp2, Gfra1, Flywch2, Dnaaf3, Usp27x, Adi1, Itga2, Vps13d, B3galnt2, Klf2, Ncoa5, Gsc, Slc1a5, Sqstm1, Hsph1, Myh9,
Gba2, Cxcl10, Prss50, Syngr2, Cavin1, Senp1, Bmf, Sufu, Snrk, AI987944, Mtnd3, Il17d, Frat2, Wdr73, Ube2z, Crocc, Snx5, Lima1, Chrnb4, Surf2, Spdye4b, Dnajc8, Myadml2, Lhx2, Cyp2s1,
Pxmp2, Zfp995, Ccdc83, Ttc3, Rcbtb2, Abcg8, Brip1, Mipol1, Ldha, Parvg, Selenof, Cldn19, Brsk2, Prickle1, Nectin1, Prmt3, Maea, Pnpla3, Brd3, Hmg20b, Mpdz, Rnf6, Gstp1, Comp, Nup133,
Stx6, Nt5c3, Kif1b, Ajuba, Scamp4, Dpcd, Cav1, Pid1, Hoxa4, Ppp1r8, Gsta4, Rgs18, Casp9, Iars2, Kcnh1, Ap5b1, Ppt1, Trim63, Zeb1, Scamp3, Zic3, Nrn1l, Cox6b2, Polr1f, Nelfe,
Mob3a, Fblim1, Tmtc2, Wfdc3, Fip1l1, Smc1a, Ss18, Glra3, H4c1, Stambpl1, Usp3, Airim, Hspa1l, Mbtd1, Ngb, Lrch1, Cux2, Samsn1, Mctp1, Six4, Egf, Prkd3, Chst11, Arpc3, Eef1a2,
Stx1a, Kcnk3, Hnrnpul1, Psmb3, Hyi, Gpr156, Spty2d1, Ubald1, Chrd, Fubp3, Dennd2d, Ccdc148, Pawr, Slc26a2, Cbs, Synpo2, Txn1, Hfm1, Gin1, Vma21, Kmt5a, Rpain, Psmc2, Rad51, Zfp592,
Zfp523, Rsph4a, Dolk, Rac3, Trim8, Slc4a1ap, Leo1, Imp4, Kifc2, Glg1, Cutal, Csnk2b, Commd3, Tenm3, Tmem25, Smim33, Prss21, Prkdc, Bmal1, Tmem163, Mcee, Cttnbp2, Xpc, Tmem59l, Srrm2,
Kxd1, Zfp874a, Asb4, Sptssb, Pepf, Noc4l, Baiap2, Arhgdib, Hccs, Xpa, Disp1, Ccnc, Pdcd2, Gm5141, Kat6a, Apob, Osbpl9, Qsox2, Arl4a, Acp6, Enoph1, Sdhd, Kctd7, Entpd7, Coro7,
Olfml2b, Chd2, Dnajb11, Cirbp, Morc1, Ccdc22, Pnma2, Mia2, Supt4a, Cdc26, Msantd1, Dnase1l3, Gm20517, Gfap, Arhgap19, Ift38, Ttll6, Ninj2, Slc2a4, Med9, Axl, Ncstn, Ppp1r15b, Npas2, Scai,
Tmem107, Ccdc13, Nell2, D8Ertd738e, Clasp1, Celf5, Rasa3, Psme3ip1, Smarcc1, Nop56, Slc7a5, Zdhhc2, Sgip1, Nfkb1, Faim, Kdm1b, Best1, Nufip1, Acad9, Mdh1, Flna, Ano10, Tox3, Sec31b, Slc35h1,
Ift56, Fhl4, Hars2, Adcy3, Psmc3, Lig3, Tlk1, Mbd6, Mcm7, Trim7, Stxbp4, Meaf6, Shc2, Zfp110, Fam98c, Mdga2, Atp13a3, Nalf1, H2-Eb2, Hoxc8, Svip, Clec4a1, Zcchc4, Selenbp1, Cd47,
Trp53i13, Cpne9, Arhgap28, Tspan12, Slc9a4, Zswim5, Fgf20, Mrm2, Sh2d5, Trappc13, Dock3, Kcmf1, Cracr2b, Prickle4, Zhx1, Letm2, Styx, Ndufa2, Dock8, Pcx, Katnip, B3galt4, Slc61a1, Ca12, Rnd1,
Meig1, Elp6, Psma1, Parn, Eml5, Tsc1, Ficd, Clu, Pabpn1, Trpc4ap, Pcdhb21, Mau2, Snx1, Jakmip3, Eif1b, Marf1, Rmi1, Tbx20, Cct5, Abcd2, Prpf39, A730061H03Rik, Cibar2, Cd72, Tnfaip8,
Rcsd1, Mtfmt, Trmt10c, Pa2g4, Rnpc3, Atp8a2, Dnmt1, Erlec1, Ccdc149, Npnt, Wdr31, Kat7, Fmn1, Zc3h10, Pgm3, Slirp, Calm3, Golph3l, Entpd5, Mmp14, Rhbdf2, Ube2g2, Srpra, Lrrc59, Pomk,
Rpp14, Ufsp1, Phactr2, Pclaf, Phf14, Fam222a, Vps51, Zc3h6, Glrx5, Txnrd2, Snx25, Sgk1, Spryd3, Shmt1, Timm17a, Gatad2b, Spryd4, Hspa4l, Gm14325, Desi2, Anapc7, Aco2, Slc66a3, Dgkh, Tmem40,
Tstd2, Gm266, Pdpk1, Nelfa, Arsa, Ube2q1, Scube2, Frmd4b, Gm10384, Eef1d, Arih1, Gata3os, Ero1b, Gars1, Pigt, Golgb1, Tmbim1, Cfap46, Kcnt1, Akt2, Pdp2, Nrtn, Plekhm3, Maob, Pm20d2,
Fam171a1, Syp, Adgrb3, Chst2, Cox19, Osbpl6, Sec14l5, Lipt2, Cmklr1, Entr1, 2310022A10Rik, Pias3, Gprc5c, Filip1, Naa40, Ybx1, Dcc, Supt5, Gnptg, C1s1, Ap1s1, Zfp395, Cmas, Lctl, Cdadc1,
Map4k1, Tex10, Me2, Hgh1, Vipas39, Pcdhb4, Atg3, Htr7, Ccdc180, Eme1, Ggt7, Epas1, Spr, Fkbp14, Arg2, Armh1, Srsf11, Rpusd4, Rpl22l1, P4ha2, Tcf12, Ltv1, Prim1, Wdr37, Zbtb41,
Fus, Kif3c, Spata33, Ids, Polr1e, Zdhhc9, Zfp566, Adamts6, Cbx1, Phf8, Sh3bp1, Plbd1, Utp3, Calhm6, Rnf114, Ttc39a, Narf, Spata17, Abhd17b, Rad51b, Abo, Tcstv6a, Jmjd4, Wbp2, Morn1,
Smyd3, Ptprf, Rmnd5a, Relt, Phka1, Asl, Plekhg5, Wdr18, Ncor2, Mrps2, Acbd4, Slc39a14, Dhps, Inpp4a, Gba1, Slco4c1, Mknk1, Ctif, Bag4, Zfp691, Kif21a, Arrb2, Itpr3, Rhpn1, Wdr62,
Erlin1, Pgp, Crlf1, Mzf1, Ric1, Dbf4, Rsrp1, Sertad1, Ston1, Zdhhc4, Calm1, Dlgap5, Pwwp3b, Clp1, Prcp, Abhd17c, Pi4k2b, Alg9, Olfm1, Pias4, Xiap, Znhit6, Rbm10, Snip1, Lmo7,
Vim, Rimkla, Lrch3, Hk2, Ccdc120, Pspc1, Chrac1, Champ1, Phactr1, Akt3, Aldh6a1, Dtd2, Cand2, Agl, Epn1, Fbxo36, Cc2d1b, Il10rb, Mgat4b, Hipk3, Arpc1b, Cinp, Ing3, Rbak, Ttll1,
Ern1, Topbp1, Zfp963, Phf19, Zfp493, Fntb, Spire2, Zscan21, Fermt2, Paqr5, Zswim7, Tmco6, Mfsd2b, Catsperg1, Eif2ak3, Nexn, Ttc21a, Dscc1, Ncf4, Nampt, Tbx18, Setmar, Cuta, Vti1a, Lipe,
Trappc3l, Cnp, Phldb3, Ppih, Ebag9, Rps29, Spata2l, Trim41, Pear1, Pbld2, Dclre1c, Smurf1, Hal, Pogz, Ube2g1, Zfp975, Gria2, Ap1m1, Wdr5, Spg7, Tspan17, Nat14, Cald1, Tspan18, Rfx5,
Sgms2, Heca, Fkbp10, Ankrd63, Fgfr1op2, Prpf18, Cep72, Qng1, Taok2, Snap29, Hnrnph2, Sort1, Zbtb24, Gm14401, Brd2, Copb1, Psma6, Pglyrp1, Nlrx1, Zscan29, Pcdh19, Timm17b, Pip5k1b, Slc38a12, Adamtsl3,
Alas1, Spin4, Mast4, Mlph, Zfp607b, Slc25a16, Prkab1, Vwa8, Emx2, Eipr1, 9530068E07Rik, Prdx5, Nit2, Hps4, Eif3m, Hap1, Prrg4, Zbtb33, Gtf2a1, Paox, Fam78b, Fastkd2, Eif4e, 1810024B03Rik, Rnf145,
Ccnjl, Camk1d, Cacna1h, Ash2l, Mcf2l, Pik3ap1, Pcsk2, Runx1t1, Cmip, Magohb, Cep162, Large1, Fgf9, Hapln2, Gipc1, Gna13, Lin28a, Dgcr2, Dusp4, Ptprk, Stpg2, Bicc1, Mrpl46, Btbd9, Arnt2,
Psmg3, Naa15, Fzd5, Mdp1, Usp37, Moxd1, Invs, Dcp2, Rrn3, Ptpn12, Tnfrsf13c, Lgi2, Hjurp, Fzd7, Ddost, Zfp85, Foxn4, Ints1, Kcne1, Cldn1, Wwc2, Donson, Arl5c, Mknk2, Asph,
Glb1l2, Mepce, Unkl, Snrnp27, Ptprb, Zfp281, Pdxk, Pcdhac1, Syt14, Nme7, Smoc2, Fzr1, Sharpin, S100a1, Stk3, Tube1, Nup58, Per1, Rpl21, Slc5a3, Slc29a2, Ninj1, Adamts2, Noazfp, Emsy,
Hdac1, Sspo, Eif3j1, Sack1b, Fbxl5, Slc35e3, Fam76a, Tnfrsf26, Glmn, Tmem147, Plxnd1, Rcan2, Rpl29, Urgcp, Lgalsl, Scgn, Fam135b, Znrd2, Ercc2, Ap1g1, Ddx20, Zbtb43, Fpgt, Med12, Dimt1,
Adrm1, Urb2, Mrps18b, Gabpb2, Tent4a, Cpeb4, Lsm5, Calm2, Dock11, H2bc22, Trim44, Clic3, Tspan32, Rab8a, Tmem69, Trav3-4, Psen1, Cutc, Mospd2, Slc17a9, Dtx1, Zfp280c, Brwd1, Snapc1, Tspan5,
Isg20l2, Tmem221, Smarca1, Acadvl, B3galt1, Zfp850, Skor1, Sema4d, Fkbp5, Zbtb9, Pcsk7, Gcnt1, Ywhae, Pomp, Nrbf2, Ppp1r14a, Hpcal4, Vegfb, Cpxm2, Ldah, Mtfr2, Ly6c2, Cox7a2l, Rpp25l, Satb1,
Sapcd2, Dock7, Fgf5, Pkp1, Atl3, Proser1, Jade2, Trim21, Fam50a, Daw1, Tipin, Mgme1, Calcr, Arid3c, Dipk1b, Ddx46, Cgnl1, Mdfi, Chst14, Gatad1, Kdm4b, Alox12e, Ints2, Cdca2, Smarcal1,
Cnnm2, Mrpl44, Hivep3, Nt5m, Gm20695, Serinc5, Slc30a7, Col27a1, H2ac22, Mpi, Col26a1, Hes7, Fgf11, Zfr, Sh2b2, Fmnl1, Dusp23, St3gal6, Cyth2, Lrp10, Cd164l2, Ankrd13d, Lrrc10b, Tob2, Os9,
Tox4, Dhx29, Mettl13, Plekhh1, Rad17, Ptges3, Ube4b, Cep68, Trpm7, Neurl1a, Slc25a10, Prkrip1, Slc30a2, Mvb12b, Unc5cl, Hnrnpd, Ppp1r35, Cep126, Slc25a33, Sumf1, Grip1, Tmeff2, Zfp994, Isg15, Mrc2,
Etv3, Ascl4, Mon2, Castor1, Smc6, Gtf2i, Kdm2b, Bspry, Rbfa, Smpd3, Ubtd2, Ndufa11, Ndufb4, Adamts20, Ganc, Mtcl1, Prr19, Pum1, Setd5, Anxa11, Wdfy1, Chtop, Utp14a, Clcn3, Kcnj12,
Timm13, Psme2, Arhgap6, Ehmt1, Gtpbp8, Adss2, Tmem108, Sap30l, Ecsit, Pes1, Lrrc3c, Ciz1, Trbj2-7, Cep20, Zfp36l1, C2cd5, 9130213A22Rik, Tfip11, Kif13b, Bend4, Cbl, Carinh, Pfn1, Acat2, Rfng,
Dcph1, Klf5, Spart, Gm14403, Hps3, Vav2, Ssna1, Fbxl12, Ep400, Tmem247, Grk2, Camk1, Snph, Ppan, Zfp738, Ssh2, Pot1a, Ap3s2, Utp15, Twnk, Spata6l, Sbk2, Acp2, Ccnyl1, Pdp1,
Mettl16, Tbc1d32, Slc60a2b, Akr1a1, Mtx3, Grin1, Sulf1, Slc30a6, Agtpbp1, Prn, Lrch4, Rad9a, Kin, Map4k3, Rbp4, Imp3, Apela, Nol3, Mrpl37, Rif1, Zfp936, Ppp2r2a, Polr3d, Podxl2, Ppig,
Qtman, Or52n4, Hsp90aa1, Abhd15, Ttc8, Fam131b, Ubap2, Tbc1d22a, Fam111a, Pxdn, Kbtbd11, Usp11, Tspoap1, Xpo6, Abcb8, Gm26938, Mgat5b, Gins3, Smim29, Rasgef1b, Yy2, Zfp420, Elp3, Ksr2, Gsk3b,
Zdhhc6, Kcnip4, Zbed4, Klc2, Arl6ip1, Chst15, Ddx42, Atp2c1, Dennd4c, Kcnc1, Selenow, Elof1, Trim9, Ywhaz, Rrm1, Negr1, Fam3a, Eps15l1, Ciao3, Atraid, Ap1s2, Large2, Ddx6, Sco2, Rab11fip4,
Uhrf2, Ubn2, Zfp513, Arhgef39, Psph, Chn1, Yeats4, Rnmt, Gpr83, Tgm2, Fbn2, Tecpr2, Odad4, Brd4, Camk2n1, Ggt5, Pabpc1, Spata2, Suclg1, Fn3k, Gm10392, Ggh, Asb7, Mcur1, Rsu1,
Elp1, Bcl3, Zrsr2-ps1, Slc25a30, Hinfp, Kctd15, Jcad, Luc7l2, Rasa2, Pebp1, Hnrnpf, Hdac5, Kif3b, Pabir2, Cadm4, Ost4, Ube2h, Notch4, Taz, Orm1, Lrat, Atp2a2, Slc60a1, Stk40, Ncoa1,
Rxrb, Galk1, Raf1, Rap2c, Creld1, Fbxo28, Eef1g, Msh3, Kantr, Hcn1, Hibadh, Spcs1, Maml3, Angptl2, Rab3a, Epb41l4b, Syn3, Atp1b1, Rnft1, Get3, Ten1, Rnpep, Srrd, Taf11, Npdc1,
Ckb, Dennd5b, B4gat1, Apex1, Minpp1, Pdlim4, Abi2, Prss35, Ak4, Ccnd3, Pam, Dcun1d1, Mcpt8, Zbtb42, Stard5, Stk11ip, Clk3, Cdh22, Tesmin, Slc7a10, Cwc22, Pxylp1, Rfx1, Nacc1, H2-Ob,
Gimap8, Adam9, Pdk2, Mpped2, D430041D05Rik, Derl3, Tbrg4, Paqr6, Ppil4, Rps12, Hsf1, Ttc7b, Cpne4, C1rl, Phc2, Selenos, Bora, Plxdc2, Arhgap9, Wdr48, Msi1, Dusp5, Extl2, Shisal2b, Cryz,
Nrxn1, Mtdh, Hp1bp3, Asxl2, Pomgnt1, Mapk8, Gapdh, Cdk5rap2, Rell2, Rab3gap2, Slc30a1, Ism1, Irx2, Zfp408, Mier2, Snx2, Ccdc160, Ndrg3, Lonrf2, Gabra2, Pex12, Tyms, Crat, Rigi, Rab7b,
Slc67a1, Lsg1, Plaat5, Limd2, Rspo4, Zfp804b, Actr3b, Stx7, Zfp958, Fads3, Rps11, Dnal1, Mamdc4, Tprkb, Spag16, Zfp112, Snrpc, Trrap, Hsp90ab1, Nexmif, Erh, Plekhg1, Pank1, Rps21, Ampd2,
Tubgcp5, Hnrnph3, Flt3, Ube2s, Zfp326, Yars2, Zfp358, Troap, Klhl29, Rbpms, Klhl22, Nxnl1, Tssk3, Gm9978, Rab5if, Lrrc2, Mrps33, Sdc2, Spry1, Zfp655, Cnot4, Hnrnpll, Ramp1, Ppp1r37, Rwdd1,
Usp15, Vps50, Cdc42ep5, Rpp21, Elmo2, Foxp2, Gm9936, Bloc1s4, Taf1a, Wdhd1, Cap1, Mideas, Tnpo2, Ubald2, Errfi1, Ntf5, Tnf, Cnot9, Wdfy4, Sirt2, Syce1l, Cdc6, Kazald1, Plscr3, Pfkfb1,
Btbd6, Ift88, Tmem266, Fan1, Tst, Pitpnc1, Pcm1, Camta1, Tnip1, Srp72, Tctn3, Rims3, Aptx, Gpr155, Stk32a, Wnk4, Memo1, Alox5, Atg101, Serpinb6a, Rapgef2, Thoc6, Pom121l2, Itsn2, Kcnmb4,
Slc7a11, Kif9, Atosa, Ly6k, Ppp2r3a, Mrps21, Poldip3, Sf3b1, Atf3, Aldoc, Arl5b, Mink1, Agrn, Mrm1, Ntaq1, Cenpk, Dhrs4, Sf3a3, Speg, Lamp1, Sec24c, Smim12, Mettl15, Supv3l1, Ssbp2,
Pcbp4, Necab3, Eml4, Ppp1r21, Uqcrfs1, Kif21b, Mrps17, Ak9, Vps8, Gnmt, Tmem91, Bzw2, Ppp3ca, Czib, Iba57, Chchd7, Zfp27, Trim30b, Dcaf15, Tfpt, Pcgf3, Chaf1b, Cs, Madcam1, Trdmt1,
Dnmt3b, Nelfcd, Cyp24a1, Zfp790, Zfp61, Ttc16, Efnb3, Ppp2r5c, Rpf2, Ankrd13c, Zfp410, Churc1, Casp3, Acad11, Ccdc28b, Slc33a2, Rundc1, Krcc1, Specc1, Gstt3, Fat1, Slc19a2, Rhod, Usb1, Gss,
P2ry6, Atg9b, Zfp398, Lamp5, Acyp1, Mgam, Zswim9, Brf2, Plxna1, Tap1, Sh3bgr, Oasl1, Sfxn4, Notum, Lgr5, Rchy1, Nudt17, A930033H14Rik, Ttn, Hspbp1, Fndc11, Prkci, Kptn, Lzts1, Cnbp,
Nol8, Mark1, Naa38, Dctpp1, Dlst, Kcnh5, Zfp799, Rps17, Dgkq, Mtmr11, Gfi1b, Tada3, Msh5, Dmac2, Extl3, Scarb2, Lrfn4, Chdh, Nprl3, Atg10, Pnpla2, Prdm2, Frmd8, Gamt, Clcn2,
Erbin, Prpf40a, Ripk2, Tdp2, Dennd11, Fermt3, Jarid2, Neil1, Mettl22, Nsun5, Btn1a1, Gm42957, Fto, Nup88, Entrep2, Pbx1, Gask1b, Txnrd1, Kalrn, Cacna2d4, Pilrb1, Tmx1, Tm9sf3, Pik3ca, Ugcg,
Tes, Katna1, Cirsr, Cmtm3, Themis2, Asap1, Ptpn13, Ankrd39, Eed, Ctsa, Ier5, Hpn, Ube2v1, Acacb, Adipor2, Rnf170, Celsr3, Zfyve9, H2ac20, Fignl1, Rpl14, Tsen34, Zfp808, Tjap1, Aox4,
Tufm, Drc2, Gm11175, Cspg5, Auh, 4933406P04Rik, Rhoq, Mov10, Glb1l, Lrrc3, Pidd1, Zfp329, Hint1, Ercc3, Chst13, Slc35a4, Mtnd2, Olfml3, Nanp, Rnf217, Gemin8, Nr5a2, Ncf2, Cacna2d2, Pom121,
Incenp, Gpc1, Spred2, Dnajc4, Myrip, Dennd4b, Zfp597, Trim17, Lcmt2, Xndc1, Eps15, Kiz, Pcyt2, Dmrta1, Tspear, Adap1, Ckap5, Parp14, Arf2, Naaa, R3hdm2, Gramd4, Rnf26rt, Naa12, Brsk1,
U2surp, Sigmar1, Bckdha, Mat2a, Itsn1, Ppcs, Mthfsl, Tmc7, Rbm38, Mansc1, Dnajc27, Vipr2, Nfx1, Klhl15, Ngly1, Mtif3, Zfp688, Gpr132, Zkscan14, Snx22, Gm10644, Rasa4, Gbp5, Mon1b, Riox1,
Lysmd2, Dnm1, Zfp825, Akr1e1, Dscam, Cog2, Gpi1, Fign, Sdr39u1, Mars1, Nfkbid, Hpf1, Napa, Pex11a, Parg, Psd2, Rps6ka5, Ube2f, Igsf5, Fam184a, Hspd1, Ap2b1, Mcrip2, Nfkbie, Tomm6,
Pole4, Ercc8, Rbbp7, Nif3l1, Dcun1d3, Ntsr1, Ttc39d, Pvr, Fchsd2, CK137956, Slc7a7, Rbm17, 9830107B12Rik, Chst1, Cav2, Rere, Diaph1, Pdia6, Rexo5, Vps26a, P4ha1, Cox16, Cux1, Nmu, Pqbp1,
Boll, Npl, Map7d2, Rnf216, Commd1, Rpl10a, Scamp5, Adam32, Zfp39, Arhgap35, Hbegf, Zfp764l1, Vill, Gstcd, Gnai2, Birc3, Rnf8, Tmed4, Socs4, Cntd1, Sorcs1, Fam186a, Rps13, Ranbp9, Ctnnd1,
Cep85, Khnyn, Acsl1, Synj2bp, Flrt3, Gripap1, Arrdc1, Htr1d, Lamtor2, Sectm1b, Crhr1, Blnk, Zfp422, Uap1, Dhtkd1, Kcnc4, Cyp4v3, Spring1, Cpt2, Cnga3, Stim1, Celf4, Clstn2, Glyr1, Tle4,
Glb1, Cltb, Commd9, Slc36a1, 8030441M13Rik, Polr1c, Wdr36, Vps45, Atrip, Chpf, Polr2b, Arrdc4, Rasd2, Trappc2, Hadh, Zfp69, Tfcp2, Zar1, Tshz3, Nop58, Pik3cd, Mrps18a, Smim10l1, Lmnb2, Gcnt4,
Tnrc6a, Nos1, Rbl1, Pde8a, Nr1d2, Slc39a13, Tmem9, Cwc27, H2-Q4, Siva1, Clvs2, Fgr, Crhr2, Cdk16, Cdkn1c, 6820408C15Rik, Lin37, Ror2, Dhdh, Mettl18, Nae1, Ivd, Trappc8, Pdcd6ip, Kazn,
Bub3, Nphs1, Hs1bp3, AY074887, Rplp2, Rasl10a, Gpr45, Shisal1, Osbp, Lztfl1, Rfc3, Aco1, Sack1a, AI854703, 4833439L19Rik, Chn2, Pigw, Snrnp200, Srsf2, Col16a1, Mapre2, Tmem51, Gpr55, Btnl10, Dram1,
Sprtn, Itpr2, Chd1l, Zfp189, Slc35g1, Bag3, Mis18bp1, Nans, Trbv2, Ryr2, Ptpn1, Zfp759, Pcnx2, Irf4, Xpo5, Zfp729a, Psme1, Naca, Ankrd29, Galnt14, Dennd4a, Rbx1, Rsbn1l, Ccdc138, Csf2rb2,
Nedd9, Mcm4, Map3k7, Snx30, Lif, Nova2, Ctc1, Zfp277, Rpap3, Disp3, Bloc1s1, Syk, St3gal3, Dpyd, Fgf23, Apbb1, Gpaa1, Plec, Zfp354c, Nol12, Bcl2l1, Ctnnb1, Elf4, Vrk2, Fam89a,
Stx16, Afmid, Cenatac, Limd1, Apod, Adgrg2, Coasy, Atp8b4, Tm2d1, Rps6ka3, Ythdf2, Dmgdh, Nbeal1, Pms2, Ca9, Gnptab, Isy1, Smg9, Cdc42bpb, Foxl2, Card19, Mtmr2, Prima1, Myo1e, Ghitm,
Sack1g, Ly96, B3gnt3, Stag2, Arid2, Msh2, Alg12, Il12rb2, Mxd1, Mrps11, Txlng, Nufip2, Gas2, Mrps30, Yae1d1, Tmem184b, Rpl23, Kcnc3, Snx14, Cycs, Npr1, Terb2, Sae1, Anln, Endog,
Lbhd2, Wnt5b, Shisa3, Gtf3c3, Tmem132c, Gdi1, Cxxc1, Abcb10, Usp22, Usp1, Eif3g, Rnf32, Glipr1, Ccdc30, Rab24, Gtf2ird1, Prpf8, Cfap57, Zfp322a, Ppm1b, Colgalt1, Nup35, Timm22, Nfkbil1, Ascl2,
Alg10, Esyt3, Ist1, Tmem117, Bcar1, Ndufb6, Tpra1, Eno2, Spcs3, Trav6n-6, Ap4b1, Hemk2, Hapln4, Tmem167, Trnau1ap, Fam53b, Odad2, Ptprn2, Met, Pdcd5, Ttc19, Ide, Ereg, Irgq, Pacsin3,
Rab4a, Spats2l, Ikbkg, Cd180, Zfp64, Strada, Ndufb7, Pola2, C1ra, Fgf13, Ska2, Pdf, Trps1, Sco1, Pon3, Vamp5, Myo9a, Ogfod2, Yipf3, Glrx2, Pcmtd1, Taf9, Alkbh6, Nkain1, Fam3c,
Efna1, Exo1, Lnx2, Wrn, C2cd3, Cul4b, Tnfsfm13, Mfsd8, Zkscan3, Lamc1, Tmem198b, Isoc1, Suco, Gins1, Rabl3, Lfng, Ppfia2, Cfap210, Noa1, Dapp1, Arid4b, Ppp1r16b, Meis1, Bphl, Selenom,
Gsx2, Edf1, Rnf138, Dtnb, Ccng2, Tbc1d15, Rnf141, Ppp3cc, Eef1b2, Arhgef38, Macroh2a2, Gtsf1, Hspa8, Dyrk3, Psmb4, Snf8, Prorp, Alg3, Wars2, 5730507C01Rik, Mrpl52, Stxbp6, Znrf2, Rxra, Il11ra1,
Cables2, Zkscan6, Actl6a, Eef1akmt2, St6galnac6, Manbal, Scnn1b, Fli1, Chac1, Brd8, Peds1, Cpsf1, Ccdc71, Fam227a, Sdhaf4, Nfyc, Itga5, Dusp19, Rasgrp2, Pcgf2, Ptk2, Rxylt1, Cox10, Etv4, Eea1,
Ttk, Sfrp2, Med25, Zmym6, Pou3f3, Emc10, Naglu, D430019H16Rik, Aen, Cdkl5, Plekho1, Bckdhb, Ints10, Tbc1d20, Bet1l, Gbp4, Zscan2, Prnp, Ptpdc1, Mrps28, Zcchc18, Abca4, Stard3nl, Lrba, Dek,
Mmaa, Pold4, Dgcr6, Med22, Tctn1, Adgrb2, Greb1l, Dync1i1, Anxa3, Ccdc57, Ifih1, Ppp1r3c, Sun1, Plekha8, Crcp, Stxbp3, Afap1l2, Mrm3, Adamts9, Rgs14, Zbtb47, Foxc1, Gm20431, Spg11, Kctd12,
Sptbn1, Mtch1, Ank, Pkn2, Rara, Cd300ld, Txnl4a, Trap1, Cobll1, Myo19, Cmtm8, Slc18b1, Slc9b1, Ubap2l, Ctse, Cibar1, Pak4, Fars2, Ptges, Aldh3b1, Sympk, Wdr7, Prmt2, Commd10, Bcs1l,
Zfp384, Dph3, Ubl4a, Jup, Gdpgp1, Cog1, Ndc1, Basp1, Tfdp1, Sec13, Alx1, Mrpl11, Kank3, Zfp639, Fam221a, Cox11, Slc29a1, BC025920, Bid, Acp7, Eri1, Rad18, Synpo, Scfd1, Jph3,
Lsm4, Klhl26, Itga4, Rtl6, D630045J12Rik, Has3, Rnaseh1, Hsd17b8, Eef2k, Chic2, Mctp2, Anapc11, P2ry2, Gtf3c5, Stx17, Klhl2, Scyl1, Hgfac, Nin, Mtmr12, Tmem183a, Atp6v1g1, Aip, Lrriq3, Stat6,
Uqcr10, Slc35a1, Fam120b, Fem1c, Prdm11, Crk, Cyp2r1, Pim2, Gls, Ryr1, Syt2, St7, Wdr19, Gm15446, Lhfpl6, Elmod3, Ermp1, A730049H05Rik, Epha7, Wwp1, Ttll5, Dop1a, Ehmt2, Nxt1, Slx9,
Lman1, Zfp653, Dnttip2, Ttc9b, Dennd2b, Cops5, Il4i1, Whrn, Swsap1, Zfp184, Lins1, Ubqln4, Cox7c, Hes6, Slc6a17, Surf1, Cnppd1, Steap4, Shq1, Hipk4, Ufd1, Cstdc5, Cpne8, Fam227b, Vps52,
Magi3, Pkn3, Cdk2, Zfyve1, Pramel1, Hyou1, Kmt2d, Dclre1b, Twist1, Mapkbp1, Chd4, Sik1, Atp2b2, Tnfrsf11a, Ablim1, Pcolce2, Actn1, Arhgap29, Ccer2, Hprt1, Hsf5, Usp32, Slc25a29, Wdr26, Cdca4,
Kansl1l, Atp5pf, Thbs3, Tti1, Atosb, Nub1, Slc41a2, Tktl2, Fkbp4, Hnrnpa1, Ralgds, Actr5, Rapgef1, Cntfr, Bcl2, Acadl, Tnfrsf18, Ebp, Ddx19b, Mrrf, Pdpr, Tmem87b, Dlk2, Pald1, Acp1,
A630001G21Rik, Vil1, Ghdc, Ccdc159, Pitpnm2, Cdk5rap1, Upf1, Zdhhc12, Pax3, Mrpl12, Zfp93, Npffr2, Mtrf1, Smyd2, Tnpo1, Adcy9, Kif12, Cntln, Thoc1, Pde3b, Tsg101, Paqr3, Ssbp4, Bsdc1, Serinc2,
Pxt1, Cdiptos, Naa20, Rab36, Fuca1, Rab9, Igfbp2, Utp11, Armc3, Arhgap39, Cdk15, Tnni3, Dnpep, Pla2g4b, Osbp2, Fancd2, Mturn, Arhgef12, Flt3l, Cblc, Sgcb, Pcdh17, Sbk1, Chst8, Pex26,
Gtpbp2, 1700069L16Rik, Wasf2, Cd86, Slc46a1, Clpx, Gabra4, Ift172, Zw10, Cbx8, Npff, Tmem41b, Capzb, Zfp784, Capn10, Clec4e, Myo18a, Bag5, Ahcyl1, Gm21983, Prkaa1, Fut9, Msto1, Nog, Ulbp1,
Rexo1, Usp31, Prss16, Iqcb1, Camk2n2, Cenpn, Wrap73, Prpf19, Marchf11, Twf2, Ammecr1, Intu, Pmp22, Rnps1, Exd2, Arpc5l, Myef2, Snrpa, Lyzl4, Sptssa, Wdr47, Ccdc34, Ndufaf2, Mcu, Chd5,
Nnat, Ccr5, Ascc1, Eid2b, Stc2, Otub1, Fam78a, Uxs1, Adcy1, Wdr43, H3c2, Rrs1, Smg6, H2ac21, R3hcc1l, Dbil5, Ublcp1, Atp8b3, Gmeb1, Cfap119, Lysmd4, Hagh, Pbx3, Hexim1, Usp5,
Fbxo16, Chad, Surf4, Slc25a12, Cntnap1, Pcdhb16, Ttll13, Sec22b, Rai14, Aph1a, Crot, Fggy, Capn15, Mfsd1, Cgas, Hk1, Mtnr1a, Ankra2, Triobp, Ppp4r3a, Spata31e2, Tefm, Gfm1, Arhgap36, Xylt2,
Nt5c1a, Ep300, Cacfd1, Frat1, Gigyf1, Syt6, Terf1, Mogat2, Slc35b2, Dleu7, Spata3, Fgd3, Cbfa2t3, Lyar, Ecel1, Tln1, B4galt3, Palld, Dctn4, Myh7b, Slc6a2, Il15ra, Erich1, 2210016L21Rik, Bst1,
Polr2e, Sart3, Shroom3, Nsmce3, 4930553M12Rik, Relb, Megf11, Ythdf3, Prkcd, Taf6l, Igsf9, Adamts8, Ambra1, Nme1, Ddo, Katnal1, Henmt1, Slc3a2, Sec14l1, Stard13, Mesd, Tyw1, Rfx6, Zfp839, Rhd,
Tshz2, Trim52, Tbcd, Mlec, Tpm1, Gpam, Rbbp8, Plcb2, Immp1l, S1pr3, Gpr137b, AK157302, Procr, Zc3h8, Spi1, Tfdp2, Cnot6l, Gucd1, Setd1a, Cd68, Fgf18, Zfp467, Ribc2, Abca5, Dysf,
Golph3, F2rl2, Laptm4a, Hspa4, Cpsf3, Fam228b, Tmem240, Cdan1, H1f3, Rabgap1, Gm5617, Zmynd8, Zfp35, Tmppe, Rufy4, Mcidas, Pan3, Abraxas1, Zfp90, Apmap, Wwp2, Rpl7, Erc1, Snx29, Odad3,
Kitl, Eef1akmt4, Hax1, Psmd10, Tmem74, Tsc2, Il1rap, Nipsnap1, Zdhhc18, Necab1, Lrrc8d, Rreb1, Orc4, Kctd3, Immp2l, Glud1, Gata3un, Ncapd2, Tbl2, Snai3, Hmgcll1, Phf7, Unc50, Arpc5, Ndufa6,
Metap1, Pias1, Gm37988, Etl4, Osr2, Glt28d2, Sft2d1, Plcxd2, Fuz, Wwtr1, Rab11b, Pigs, Pik3r2, Mfsd12, Arhgef4, Lpcat3, Ppid, Usp8, Als2, Nudt5, Ipo5, Wdfy3, Gas2l1, Afdn, Nudcd3,
Zup1, Cep290, Zfp866, Pitrm1, Ptov1, L2hgdh, Atp7a, Stk25, Kntc1, Acad8, Pus3, Stn1, Cntn5, Thoc3, Clec16a, Cabcoco1, Parp4, Ntmt1, Rpl7l1, Hnrnpr, Cx3cl1, Kif18a, Zfp830, Ttll11, Entpd3,
Plcl1, Ankrd12, Aff4, Rassf8, Nfrkb, Ubox5, Rnf135, Nipsnap3b, Sdf2l1, Slc14a1, Dock4, Mecom, Serp1, Tmco4, Zfp771, Parp9, Wdtc1, Ebf4, Irak1bp1, Senp3, Pnkd, Smg5, Zfpl1, Smad6, Lag3,
Zfp182, Cant1, Snx7, Mthfsd, Cfap69, Slx4ip, Cdk11b, Dlc1, Psmd14, Nup42, Pex11g, Cgref1, Mospd1, Zfp385b, Pin4, Arl8a, Tpst2, Ppil6, Suox, Kpna3, Ctbp2, Gpr12, Rhoh, Dlgap3, Rcor1,
Copg2, Cyb5r3, Bin2, Eya1, Cdc27, Tbcc, Ift81, Akr1b8, Ubl3, Rhoa, Asphd2, Inf2, Add1, Tirap, Vdac1, Marcksl1, Pate2, Nhsl1, Tnk2, Acaa2, Syce3, Rasgrp4, Agbl2, Scrt1, Nfs1,
H2bc4, Cep89, Evi2b, Cacna1s, Dpp3, Hes1, Zfp560, Stxbp2, Mrps27, Ech1, Tmem179, Kpna6, Agbl4, Bms1, Hic2, Emc8, Macrod1, Ttyh3, Sez6, Nars1, Elp5, P2rx6, Pkn1, Gmpr, Sgce,
Gm26620, Irf3, Sccpdh, Kbtbd6, Tmem74b, Cdc5l, Septin1, Stard4, Sirpa, Bcl2l11, Anks1b, Crebrf, Sema5b, Prdm5, Gas6, Cdpf1, Rcn3, Copa, Sned1
